regulation of fibroblast migration
Mus musculus, Gene Ontology annotations

Any process that modulates the rate, frequency or extent of fibroblast cell migration. Fibroblast cell migration is accomplished by extension and retraction of a pseudopodium.

Identifier: GO:0010762
Synonyms: regulation of fibroblast cell migration
Parent terms: is a regulation of cell migration
Regulates: regulates fibroblast migration
Child terms with annotated genes: positive regulation of fibroblast migration (21); negative regulation of fibroblast migration (11); regulation of hepatic stellate cell migration (4)
Aspect: biological process
Evidence codes: IEA electronic annotation; IMP mutant phenotype; ISO sequence orthology; ISS sequence or structural similarity

Genes annotated directly (13):
- Gna12 (guanine nucleotide binding protein, alpha 12): involved in, IMP PMID:22609986
- Wdpcp (WD repeat containing planar cell polarity effector): acts upstream of or within, IMP PMID:24302887
- Appl1 (adaptor protein, phosphotyrosine interaction, PH domain and leucine zipper containing 1): involved in, IMP PMID:26445298; IEA
- Sdc4 (syndecan 4): involved in, IMP PMID:25074804
- Rcc2 (regulator of chromosome condensation 2): involved in, IMP PMID:25074804
- Prr5l (proline rich 5 like): involved in, IMP PMID:22609986; IEA; ISO
- Rffl (ring finger and FYVE like domain containing protein): involved in, IMP PMID:22609986
- Rac1 (Rac family small GTPase 1): involved in, IMP PMID:25074804
- Appl2 (adaptor protein, phosphotyrosine interaction, PH domain and leucine zipper containing 2): involved in, IMP PMID:26445298; IEA
- Mta2 (metastasis-associated gene family, member 2): involved in, ISO; IEA
- Fer (FER tyrosine kinase): involved in, IMP PMID:17606629
- Coro1c (coronin, actin binding protein 1C): involved in, IMP PMID:25074804
- Cln3 (CLN3 lysosomal/endosomal transmembrane protein, battenin): involved in, ISS; IEA; ISO

Further genes annotated to more specific terms (31):
Mrtfa, Prkce, Pak3, Akt1, Tsc2, Arhgap4, Itgb3, Adipor2, Hyal2, Fgfr1, Braf, Cygb, Macir, Ptk2, Tgfb1, Thbs1, Ddr2, Pak1, Ager, Bag4, Itgb1bp1, Has1, Acta2, Akap12, Uts2,
Zeb2, Itgb1, Fgf2, Actr3, Dmtn, Slc8a1
